microRNA set: GUGUCCC
Species: Homo sapiens
Database: miEAA, miRBase Seed family mature

microRNAs (1):
- hsa-miR-3657
